Transcription factor: ZNF790 (zinc finger protein 790)
Species: Homo sapiens
Database: ChEA3 tissue library, cervix
Content: genes co-expressed with the factor in samples of this tissue

Co-expressed genes (300):
ZNF566 PLEKHO1 PLBD1 ANXA4 FBXO27 ZNF583 LAP3 P2RY13 RPL21P13 PTPN22 RASSF2 TMEM191C APOBEC3G ACSL6 FCGR1A RNASE2 ZNF662 SIGLEC10 FABP5 SCN7A ZNF969P SNX20 AC007272.3 LILRA6 CD84
ZNF345 ICA1 ST8SIA4 CACNG2 ZNF44 DLEC1 RHBDL2 RP11-864N7.2 WIPF3 ENTPD1 SYP BNIP3P37 GIMAP5 RP11-612J15.3 MYO1F RP11-26H16.1 SERPINA1 AFF3 ZNF470 RPS4XP2 GPR65 PTMAP2 SCIMP BHMT2 RP11-153M3.1
RP11-153I24.5 RP11-347C18.1 HMGN2P46 RPL10P15 TTC39B HRH2 RPL7P6 ZNF91 LRRC69 PTMAP5 AC005752.10 ZNF846 LILRB1 NMI DIRAS2 TRIM22 AC016894.1 LYPD5 TLR5 RP11-496H15.2 RNASE1 DDX25 GEMIN6 CEP15 ZNF90
FAM153CP TNNI1 NCF4 LILRB4 ATP6V0D2 IHO1 RP11-522B15.1 ELMO1 LRRK2 ZNF876P ZNF567 ATP5F1EP2 PARM1 RPL17-C18orf32 HLA-DPA1 MED4 UBBP2 CTD-2073O6.1 LILRB2 TBXAS1 CSTA ZNF486 CD38 ZNF816 APBB1IP
AC069154.4 ARHGEF38 RP11-553N16.1 AC092798.2 BAZ2B ITIH5 RP3-522P13.1 SLC26A8 RPL18AP16 PLA2G7 ARID4A CXCL14 ZNF329 XCL1 HCLS1 RP11-231P20.2 ZNF737 PRKN DISC1 HSD17B11 ZNF253 MRPS33 ZCCHC17 CR1 LILRB5
GTF2IRD2 RP11-229A12.2 PKD2L2 PSMA2 CD86 RPL21P132 SPATA17 WAS ZNF766 RP1-89D4.1 ARHGAP25 TNFSF10 MAN1C1 ARHGAP42P5 PSTPIP1 IRF2 TCN2 MTCO1P14 AC111200.2 TMEM130 ZNF467 JAML FTH1P10 RASSF4 THAP9
NPFFR1 TNFSF13B CD209 CRTAM IFNG PGAM1P5 SPN IGSF6 PDCD6IPP2 RP5-859M6.1 RP11-745O10.4 B2M ZEB2 MPEG1 VENTX RPL21P4 RP11-73B8.1 THEMIS2 FCN1 RP1-228H13.1 GABARAP AL049794.1 ZNF880 PIGBOS1 CTSH
FCGR3B AGXT FYB1 GLIPR2 CD300A NHSL2 NRBF2 SMIM26 LGALS8 SLC8A1 PLD5 NPC2 ZNF117 ZFP30 CLEC4A ZNF595 HLA-DQB1 RP1-296G17.3 SNX22 APOBEC3A RP11-466F5.6 RPL34P18 MAEL RP11-22C11.1 MYB
AIF1 TPH1 KCNG4 FAM107A RP11-366M4.2 CDC40 ARHGEF6 SLIRP CTD-2301A4.3 TYROBP HDAC9 ZNF438 ST18 ANKRD12 GIMAP1 LILRA5 FAM74A4 RP3-393E18.1 RP11-146N23.1 ZNF429 ZNF273 LST1 FCRL2 RUBCN RGS18
CDH6 YWHAQP5 ATP1A2 RPL21P111 SVOP LAPTM5 ZNF257 COX16 PRAM1 CSF1R LSM3 CYTH4 PTPRE GAPDHP72 IL5RA SENP7 PTPN6 SIGLEC11 CCL7 SLC51A GIMAP4 GBP4 RAB21 KCNJ2 IL10RA
ZNF626 SYTL3 XCL2 NMNAT1 APOBEC3D RPL31P11 CFAP20DC PILRA IL1RN CCL18 CCL22 KRT23 CDH17 NPHS1 CALCRL CTC-451P13.1 GBP2 TLR2 FGL2 LY96 SGTB PPM1K MNDA AL353898.1 MRLN
ERCC4 CCR5 KCNJ15 SLC7A7 CD300LD ATG3 ZNF551 RNASE3 ARMCX7P ABC7-42404400C24.1 CIRSR FBXO6 ARHGAP15 PRND SIGLEC15 RPS3AP49 RP11-382N13.1 IRAG2 IRAK3 CLEC2B CORO1A LYZ ZNF385C RBP7 SLC17A8
